Organism: Homo sapiens
Source: Harmonizome dataset ClinVar Gene-Phenotype Associations
Set type: phenotype
Association: gene-phenotype associations by crowd-sourced curation
Measurement: genetic association by literature curation

Genes (1):
- XK (X-linked Kx blood group antigen, Kell and VPS13A binding protein)

Set: McLeod neuroacanthocytosis syndrome
McLeod neuroacanthocytosis syndrome (MLS) is a form of neuroacanthocytosis (see this term) and is characterized clinically by a Huntington's disease-like phenotype with an involuntary hyperkinetic movement disorder, psychiatric manifestations and cognitive alterations, and biochemically by absence of the Kx antigen and by weak expression of the Kell antigens. (Orphanet Rare Disease Ontology, Orphanet_59306)
Link: http://www.omim.org/entry/300842
